regulation of epidermal cell division
Canis lupus familiaris, Gene Ontology annotations

Any process that modulates the frequency, rate or extent of the physical partitioning and separation of an epidermal cell into daughter cells. An epidermal cell is any of the cells that make up the epidermis.

Identifier: GO:0010482
Parent terms: is a regulation of cell division
Regulates: regulates epidermal cell division
Aspect: biological process
Evidence codes: IBA biological aspect of ancestor; IEA electronic annotation

Genes annotated directly (2):
- KDF1 (keratinocyte differentiation factor 1): involved in, IBA; IEA
- TP63 (tumor protein p63): involved in, IEA
